pralidoxime iodide
Homo sapiens, DSigDB

Evidence: text mining of abstracts

Genes named with it (3):
- AATF (apoptosis antagonizing transcription factor): PMID 20498006, 20498006, 21953823, 21704135, 21676238, 24403730
- ACHE (acetylcholinesterase (Yt blood group)): PMID 21328273, 23527625, 20888357, 19917271, 24403730, 23435687
- PALLD (palladin, cytoskeletal associated protein): PMID 20422827, 23700950, 20406208, 21983245, 21185679, 23461011
